FOXN2 (forkhead box N2)
Homo sapiens, ChEA3 tissue library, other lower GI

Content: genes co-expressed with the factor in samples of this tissue

Co-expressed genes (300):
DCUN1D1, ARL5A, ABHD13, RAP2A, SLC25A46, WASHC4, YOD1, LMBRD2, YES1, MAP3K2, ARL5B, SPAST, IPMK, SCYL2, UBA6, NEK7, LNPEP, TMED7, FEM1B, EDEM3, TRAPPC8, PPP4R3B, ZBTB41, CNOT6L, RBM27,
NAA30, PCGF5, PTBP3, LTN1, ACAP2, LRRC40, KIF5B, STAG2, DPP8, ARHGAP12, TBCEL, LEMD3, ZC3H12C, BRWD3, HS2ST1, IREB2, SNX13, STRN, VCPIP1, DNAJB14, ZNF24, FBXO30, KLHL28, TBC1D23, ETNK1,
GABPA, UHMK1, JAK2, AGPS, HYCC1, AGL, ITCH, G3BP1, TBK1, ZNF654, PJA2, RAB8B, BIRC2, GPR34, OPA1, CAPN7, RB1CC1, PPM1A, SLC35F5, ELMOD2, TMEM168, RCHY1, PKN2, LIN7C, MARCHF1,
CSNK1G3, CARNMT1, ZDHHC21, PIK3CA, FBXL3, NUDT12, BNIP2, WDR36, NRAS, ZNF12, PTAR1, SLC30A7, FAR1, CHUK, TMEM33, SMIM13, FBXO3, RRAS2, VAPA, TMEM64, HCFC2, PELI2, KCTD9, NHLRC2, USP38,
MARCHF7, OSBPL8, EXOC5, BRAF, RP2, CMTR2, APPL1, MANEA, PIK3C2A, EFR3A, TBL1XR1, TOMM70, ZBTB11, LIN54, CALM2, USP33, SUCO, ZBTB44, RNF138, CRBN, ATP7A, TWF1, MIER1, DCK, ROCK2,
C1GALT1, RNF139, ERBIN, CDK17, STXBP3, SAMTOR, MTMR6, ZBTB33, CUL2, GNA13, APAF1, RB1, CEPT1, ARMC1, ANKRD13C, HNRNPLL, CHD1, FMR1, MED13, SNX14, FPGT, NUFIP2, ABCB10, ZNF770, TBC1D12,
USP12, EXOC8, ATP11B, CPNE3, TRAPPC13, NEDD1, UBE2D3, TNPO1, DCLRE1A, IBTK, NT5C3A, SOCS4, BZW1, OSBPL11, BROX, G3BP2, FBXO11, TMX3, NUP58, BLTP3B, RIT1, FAM8A1, ZNF181, SMARCA5, SMCHD1,
RHOT1, LARP4, STK38L, KLHL15, TMX1, PANK3, RALGPS2, GPD2, CNOT6, YTHDC2, ARPP19, TRMT1L, NMD3, ZHX1, RABGGTB, ATAD1, CPD, RC3H1, PDP1, DDX3X, PRKAA1, MKLN1, TNKS2, TRIM23, ATP11C,
TENT2, PRKCI, SKIL, UBA5, AP5M1, VPS54, SEL1L, SMAD4, MBTD1, INTS2, ZDHHC17, TRPM7, RAP1B, PDIK1L, LYSMD3, UBE3A, MAP3K7, DIPK2A, PICALM, CEP120, RPE, STAM2, NCKAP1, LAMTOR3, SLC25A40,
PPP1CB, SOS1, ACTR3, ZNF148, SHOC2, CAPZA1, AGFG1, CCNJ, ABCE1, ABHD17B, CD164, PPP6R3, MORC3, SCOC, PUM2, CHIC1, UBE4A, PPP2R2A, XPO4, PGAP1, CD2AP, GNPDA2, CCNC, CD47, ADAM10,
ZDHHC20, FHIP2A, AP1AR, FEM1C, NADK2, SP3, FNIP1, MIER3, ZNF780B, SNX2, ZFX, ZNF644, PPP4R3A, ZNF17, C9orf72, YWHAZ, TASOR, DIS3, SLC25A24, RANBP6, RASA2, SOCS6, ZBTB34, CASD1, BTBD1,
KDM7A, ZNF92, GDI2, INTS6L, CPEB3, RAB22A, PPP3R1, SHLD2, LATS1, SMARCAD1, ZFAND4, PPP3CB, ZNF655, KBTBD8, ATL2, MTM1, GPBP1, DCP2, LIG4, PGM2, CAND1, HECA, SLC30A9, SPRED1, VTA1
